Phenotype: inter-ventral hypohyal joint
Species: Danio rerio
Database: ZFIN single-gene phenotypes, by affected structure or process
Description: Joint that articulates the contralateral ventral hypohyal bones or the contralateral ceratobranchial cartilages. Inter-ventral hypohyal joint is paired.
Identifier: ZFA:0005476
Parent terms: is a joint
Aspect: zebrafish anatomy

Genes whose perturbation gives this phenotype (1):
- sp7 (Sp7 transcription factor): (increased width) sp7<hu2790/hu2790>; zf195Tg ZDB-PUB-160320-10
